# lipid transport

Organism: Dictyostelium discoideum
Source: Gene Ontology annotations
Aspect: biological process
Evidence codes: IBA biological aspect of ancestor

The directed movement of lipids into, out of or within a cell, or between cells, by means of some agent such as a transporter or pore. Lipids are compounds soluble in an organic solvent but not, or sparingly, in an aqueous solvent.

Genes annotated directly: involved in, IBA (12):
abcA6 abcA7 abcA5 abcA1 abcA11 DDB_G0282159 abcA3 abcA2 abcA8 abcA9 abcA4 abcA10

Further genes annotated to more specific terms (66):
abcD1, abcD2, abcD3, atg9, atp9b, ctnC, DDB_G0267752, DDB_G0267942, DDB_G0268384, DDB_G0268704, DDB_G0269380, DDB_G0270422, DDB_G0270454, DDB_G0271086, DDB_G0272144, DDB_G0272406, DDB_G0274475, DDB_G0274775, DDB_G0275287, DDB_G0275535, DDB_G0275795, DDB_G0275871, DDB_G0275959, DDB_G0276375, DDB_G0276541,
DDB_G0276567, DDB_G0276657, DDB_G0278277, DDB_G0278295, DDB_G0278461, DDB_G0281401, DDB_G0281675, DDB_G0282107, DDB_G0282109, DDB_G0282177, DDB_G0282179, DDB_G0282959, DDB_G0285639, DDB_G0286891, DDB_G0287185, DDB_G0287279, DDB_G0289755, DDB_G0289915, DDB_G0290221, DDB_G0292622, DDB_G0292832, DDB_G0293284, DDB_G0293606, DDB_G0293626, npcA,
osbH, osbK, pitA, pitB, pitC, pitD, rft1, rsc5, slmo, tipC, vmp1, vps13A, vps13B, vps13D, vps13E, vps13F

Identifier: GO:0006869
Parent terms: is a transport; part of lipid localization
Child terms with annotated genes: fatty acid transport (4); phospholipid transport (33); sterol transport (18); intracellular lipid transport (9); lipid translocation (21); glycolipid transport (1); intermembrane lipid transfer (23)
